iModulon: SG_pinH iModulon
Species: Escherichia coli K-12 MG1655
Database: iModulonDB, dataset precise815
Category: Unknown
Method: independent component analysis of an RNA expression compendium
Expression variance explained: 0.16%

Member genes:
- ycgI (b4521): protein YcgI [Cell wall/membrane/envelope biogenesis]
- cspI (b1552): Qin prophage; cold shock protein CspI [Transcription]
- pinH (b2648): putative invertase fragment [Replication, recombination and repair]
